# negative regulation of striated muscle contraction

Organism: Macaca mulatta
Source: Gene Ontology annotations
Aspect: biological process
Evidence codes: IEA electronic annotation

Any process that stops, prevents, or reduces the frequency, rate or extent of striated muscle contraction.

Genes annotated directly (1):
- GRK2 (G protein-coupled receptor kinase 2): involved in, IEA

Further genes annotated to more specific terms (3):
- ZC3H12A (zinc finger CCCH-type containing 12A)
- SRI (sorcin)
- ADRB3 (adrenoceptor beta 3)

Identifier: GO:0045988
Synonyms: down regulation of striated muscle contraction; down-regulation of striated muscle contraction; downregulation of striated muscle contraction
Parent terms: is a regulation of striated muscle contraction; is a negative regulation of muscle contraction
Regulates: negatively regulates striated muscle contraction
Child terms with annotated genes: negative regulation of cardiac muscle contraction (3)
